Transcription factor: SUZ12 (SUZ12 polycomb repressive complex 2 subunit)
Organism: Homo sapiens
Source: TFLink, small- and large-scale evidence (part 4 of 5)

Targets, continued:
GBX1, GRIN1, PTPN1, SPOUT1, TRIO, WSCD2, DSCAM, LRRC37A3, CFAP263, DSCC1, LRCH3, SLC30A5, SUDS3, ACOT12, DSG3, ERCC4, MYO1B, ODF2, PPP1R14A, ELF4, ZDHHC13, SF3B3, USP21, TMEM164, RSPH1,
FH, TDRD7, ZNF263, SIKE1, MSH2, AXL, ZNF438, HSPA8, C9orf85, CPLX1, TIMM9, ARF4, EOGT, EFNB2, KLF3, PRSS56, TLN2, GGT5, MT1HL1, ZC4H2, ING3, HERPUD2, SMYD4, PDE6B, C5orf67,
IQCK, EXTL3, PDP1, RPIA, EXOC3L4, MYO3B, SLC22A16, FLNC, DRC4, SYF2, ATG10, MRPL43, DRC9, LRCH1, SERPINC1, CHD8, ANGPTL7, HRH3, SFTPD, CAPN12, LOX, PGR, ZNF234, TEAD3, H2BC1,
TRPM7, INTS5, WNK4, RBMS2, MT-ND3, ZNF322, WASL, ANP32A, KCNS1, LCN12, RORC, TMCC2, TH, TPSB2, PROK1, SPTBN4, NRP1, LIN9, CA2, GLIPR1L1, METTL8, DDX3Y, NBPF19, BTBD17, PRKAG1,
SOCS4, ZNF26, DSE, KMT2A, LY6L, TDRD10, COPS7B, RIT2, CIRBP, PPP2R1B, PEG10, OCSTAMP, YIPF2, TRPM8, TXNDC17, FAM20A, DUSP16, PPRC1, PNN, ZNF274, DMKN, MCUR1, MYCBPAP, NUP54, LBP,
ARHGAP18, NBPF3, NDUFAB1, SNRPD2, ZNF165, YWHAZ, ZNF511-PRAP1, NANP, MARF1, FOXRED1, LRFN4, PRMT9, PLD1, ERBB4, NASP, CCDC157, LY6H, H2BC9, SMIM10L2B, FTO, AMACR, PIP5KL1, PDAP1, ALDH16A1, KRT1,
SF1, IGBP1, PCDHGA10, ATAD3C, NDRG2, FOXO4, KIZ, KCNK9, SCUBE2, TMCC1, PLEKHO2, MKNK1, KCTD12, SUMF2, ROGDI, CXCR4, PRPH, ANKRD30BL, CACNB3, NAGS, RXFP4, CHMP7, CLEC4M, IL13, MRC1,
ARPIN, WRNIP1, LRP2BP, CDK9, IFNLR1, MEMO1, PTCRA, EEF1AKMT1, CHN1, ANXA2, OR1N2, GTPBP3, HLA-F, DDR1, NDNF, HNF1A, KANK1, HOXC4, INSL6, ID2, FCRL6, DUSP26, ARHGEF40, STN1, NDRG1,
SH3GLB2, NEK4, MPG, JPT1, CCDC137, GPR85, ARFIP1, CYFIP1, FKBP14, NCALD, MAJIN, POLR2J3, GULP1, LZTS1, GATD3B, SLC39A9, KIF7, ZNF749, RCAN1, CNOT6L, ASTN2, SEMA3A, TOB2, ZEB2, SERP1,
LEF1, TBX2, APH1B, TMEM256, CIMIP2B, SNRPE, GTSF1L, ARPC1B, RASL10B, CZIB, IKBKE, CACNA1H, KCNG3, MVK, ACYP2, PMVK, LCN10, MACO1, ZNF17, CLTB, ASTN1, CLCN2, ZFP36L2, ACOX1, GSE1,
RCOR2, RHEB, SNTA1, NFATC3, ZSCAN25, GRIN3A, TMEM250, TMEM37, SLC22A31, ACOT8, CHCHD1, TRPV2, PLIN5, CNTN4, CSTF1, RWDD1, IL15RA, MASP1, SAA2-SAA4, GALC, LIMK1, DCAF17, GPR50, ELAPOR1, ZNF320,
RTEL1-TNFRSF6B, FOS, ACTL6B, WAPL, FERMT3, PXDC1, TRIM40, ELMOD3, SH2D4A, HDAC3, MAN2B2, BTN3A2, CRK, TRMT61A, CCDC25, WWP2, CUL4A, MTF2, F7, MAMDC4, TNFRSF25, SETBP1, CEP41, PDE4A, ZNF845,
KMT2D, ZNF502, DNAJC16, TJAP1, SYCE3, INAVA, ZFPL1, CSDE1, HTR3B, FBXO22, GTPBP8, UPF3A, RHBDD1, YIPF5, BAG5, HHIP, PRPF39, AAGAB, ABCA3, HS3ST3A1, ZNF24, PLEKHG4B, ROMO1, YPEL4, TMBIM6,
SS18, EHBP1L1, CAPN3, AMPD1, PPP2R5B, C1orf159, NPNT, MOGAT2, PKD2L2, HAS3, PDZD9, ACBD5, ARPC5, MYMK, DHRS13, TEX48, PDE5A, AHCYL2, PRCC, CTBS, RASSF1, RCC1L, EIF4A1, MRPS28, ATP6V0D2,
DOT1L, ZACN, LTA, NPEPL1, CNOT1, ARL4A, CDRT4, KCNJ4, ONECUT2, CEP126, KIAA2012, SERPINA1, KPNB1, ZNF691, H1-8, LTN1, CGA, MOB4, ELOA2, TTC29, ZNF264, GSK3B, HOXA1, DPM3, CCDC175,
YWHAB, MCOLN2, OR6B3, NAF1, CCP110, MAPK8IP3, TIGD5, FHIP1A, NCAN, ECE2, HECA, GADL1, PKN3, GOLGA7B, PNPLA2, NGRN, LPIN1, SRPRA, ITFG2, FAM222A, SLITRK2, NKAIN1, SRSF9, DAPK3, ANP32E,
BCL10, CLCN1, ANKRD13C-DT, ATP6V1E1, GCSAM, CEL, SLC22A1, RSU1, VAT1, PDGFA, IREB2, PCGF3, DNAJB9, HELT, ZSCAN20, LHX8, HTR1D, AUP1, ARHGAP21, SCGB2B2, OPA3, CTDSPL2, MB21D2, UQCRQ, ZSWIM8,
ZNF551, NDP, RHBG, INTS1, ZNF197, AZU1, CHRNB1, SLC25A11, CRYZL1, ZIC4, SNX12, MYOF, ADGRD2, CYB561A3, FRMD3, ZSCAN5A, TATDN1, ECT2, GNG2, FGFR1, EHHADH, FUT6, INA, OVCH1, GEN1,
C14orf132, ADORA2A, ADAMTS9, PRIM2, PIGBOS1, NPBWR1, IFIT3, NR2C1, CDKN2B, SYNGR2, TSLIG3B, ZNF132, TGFBR3, MED13, HDAC11, BRD3OS, MME, LAMB2, KATNB1, MAP3K14, ATP6V1G2-DDX39B, ILDR1, C19orf53, ZNF692, APLP1,
SORBS2, UNC5A, C4orf33, RBPMS, DHX33, NAGLU, JOSD2, ZNF44, FBRS, CPNE2, KNOP1, CT62, FSTL4, DNAJB8, SDR39U1, ATF2, NOL4, GLI2, FAM91A1, GPHRB, ATF7, STAT5B, ARHGAP25, ARHGEF26, EPB42,
KSR2, OSTC, ODR4, KCNJ6, C5orf58, CDH18, TLCD2, ZFYVE28, AKIRIN1, CCNT1, ZNF513, VXN, CEP72, EPHX3, TOMM22, OVOL2, NDUFAF5, CREG1, ST8SIA5, PKN1, TSPAN18, SDHAF1, GALNT18, SLITRK5, CCDC91,
GRAMD1B, GRHL1, WBP1L, CREB3L3, C7orf33, TMEM60, RNF39, RPL10A, SPHK2, BLOC1S1, TRIM2, CPED1, SQSTM1, MMUT, ZW10, CLP1, TAX1BP1, NRIP1, PPP2CA, BRIP1, GCKR, CCSER1, FAM131C, ADM5, RNASEH2A,
CCDC117, MRPL19, PRRX2, SEC63, ACTN2, IGSF21, SSTR1, TRAV12-2, JAG2, ITGAL, INHBB, DLC1, UBXN10, NMNAT2, SVIL, CCNG1, CNPPD1, COPS2, DHX8, CFDP1, KLC1, PLA2G4B, FAM3C, BSDC1, ROPN1,
LY96, CCDC68, COPA, ATP5F1B, ZFAND5, SNX21, HYOU1, PKNOX1, NCAPG, ZNF788P, TRAJ28, TEAD4, SAP30BP, RUNX3, DSP, TBCB, TMEM132E, C1QA, CD302, RNASE6, GAD1, EGFR, NUCLEOLIN, OAT, SLC7A2,
ZNF407, FCF1, TMEM184C, ZNF394, NOX4, FAR1, SURF4, PEG3, PRPF38B, SALL2, KPNA3, CFI, TRERF1, SLC36A4, GSC, CXCL14, KRT81, COL7A1, IGFL4, LPCAT2, SERPINB1, ASPA, MATR3, ELAC2, JPH2,
SCAMP2, SLFN13, SNURF, SPAG16, ISCA2, ANKMY2, KLF4, RFC4, SHISA4, GLUD1, DMTN, TWSG1, NXPH2, BOLL, ZMYM2, MITF, CHPT1, GVQW3, SEC24A, CEP44, ORAI1, NDUFB9, TENT2, NACA2, ZNF468,
INIP, IL7, GLRB, ACAD10, FCHO1, CCNYL1, RPH3A, CD44, B3GNT7, ZNF441, DIPK1A, SHD, IGKV1-8, UQCC2, BMP8B, CASKIN2, FGD5, FABP1, H2AC6, RPSA, STX2, MAGOH, MROH8, FAXC, NEO1,
PSENEN, EPB41L4A, NAV1, FRMPD2, CCDC102B, ST18, SANBR, DYNLT2, C3orf86P, CGB7, PRDM15, SCCPDH, AKAP8L, ART5, EEF1AKMT3, SLC7A1, AGAP1, APOBEC3B, CCL14, TCEAL3, H2BC21, SEC24D, XYLB, WIPF1, FLOT1,
CAMKMT, DSG4, ATP6V1C2, GRAMD1C, P2RX5, GGH, ACTMAP, USP9X, DIPK2A, BIN1, ERCC8, TTC31, DCTD, IFNL1, TCP11L2, GLIS1, CD320, HDAC7, POLE4, GJB6, SLC12A2, SIX4, TMC2, ATP8A2, SORCS2,
PRMT7, MSX1, ZSCAN23, IFT52, DCP2, LRP5, TBC1D2, GRM8, FGF23, XXYLT1, INSRR, PAN2, FKBP3, MGST1, KRTAP20-1, CCDC9, CCND1, TMEM260, EMC1, SH3RF3, PARP3, AQP1, IGKV2D-29, OAZ1, TFG,
APBB1IP, HBQ1, SLC18A2, CSNK1G1, ITGB6, CCZ1B, ABCB1, EPS8L2, HDDC3, DUSP2, GUCY2D, BANF1, SON, B9D2, MRPS33, UHRF2, CLN5, BCKDHA, DUSP11, PROCA1, NDUFS8, NDUFA12, EPB41L5, SLC75A1, PURA,
ITGA11, ZNF267, ZDHHC11B, PIK3AP1, IDUA, KCNC1, KLHDC9, SLAIN1, RNF213, TDO2, NKPD1, FANCE, PLA2G2E, CHRNB4, COL6A2, TIFA, PIERCE2, ISM2, DFFB, SLC48A1, KRT5, IGF2, S1PR2, PHF1, FLVCR2,
HBS1L, TMEM231, SLC11A2, YRDC, ARL17A, NUP214, ZSWIM3, STX5, EPHX4, TMEM267, DNMT3A, ERCC5, MICALL1, C8B, LILRA5, ST20, DDX18, PCDHGC3, A4GALT, PLK5, FKBP9, TBL1X, ZIC5, LGALS13, OSR2,
PRORP, SPECC1, SH2D6, SNAPC5, B4GALT3, MBP, IGLV5-48, TAF4, CXCL5, WDR5, PIH1D1, ZNF577, SH3D19, EEIG1, SIX5, ZNF383, MARVELD1, RBBP5, STXBP5L, MARCKSL1, YARS2, GINS3, FAAH, PSME4, STAT1,
SCGB3A1, SATB2, MMP11, FTSJ3, KCNA1, C2CD5, ZMIZ1, TICAM1, SNRNP70, EME2, TRBV28, BCAR1, NOVA2, LYAR, ENOSF1, HLCS, UCKL1, LAMTOR2, BTBD8, NFAT5, RELA, NAA80, EXOG, ABTB2, OSER1,
ZNF512, NOX5, ICA1, GTF2H2C, LRRC74B, ADCY6, WASHC2A, FCN3, TXNIP, CFAP74, SOX17, SP4, KDM4A, LAGE3, WNT11, IGHMBP2, F11, HCK, TXN, CACNA2D4, ANKRD13B, C16orf96, UROD, MYEF2, HOXC6,
RDH5, UNC45B, MTX1, PROSER1, RAB11FIP4, CCDC107, VSIG1, SMARCD3, SMKR1, ATIC, GGA2, DNAAF4, TMEM196, AGBL3, ETFB, GNS, TRIM14, DBF4B, DTX3L, NOCT, ABCA8, ZNF566, UTP6, LDHC, GRIA3,
CEACAM4, SOST, CERCAM, CDH24, FRAT2, MMS22L, USHBP1, HDAC4, CXXC1, CDCA5, NRDE2, FKBP10, DDX46, PLPPR5, HOXC9, RNF111, KRT7, MAPDA, HJURP, CCNE2, TMEM171, RHBDL3, DUX4, STK10, GSPT1,
ROCK1, GABRG3, AXDND1, PPM1N, RNF6, HS3ST6, TFEB, TADA1, TCF7L1, FXR1, IFI44, CPNE5, ZAR1, POC1B-GALNT4, RSPH6A, HGD, NMT1, ZNF275, KCNN4, ZNF574, OTOG, UGT1A4, MESD, RASSF9, PUM1,
SLC24A3, FOXK1, ABCE1, FHL2, GNB1L, ALKAL1, NRL, PRMT2IP, TMEM191C, TFDP2, RTN4IP1, FBXO41, PDE10A, SNTG2, SST, WDR31, IGLV8-61, UBE2E1, FANCD2OS, DYNLRB1, ORMDL3, F8, SPIDR, AVPR1B, CMTR1,
LCE1A, DLX1, CNBP, COMMD2, TAF6, SLC6A3, MRPL14, IRX5, NOL8, ACER2, ATP2B4, SAXO1, TACC3, ZNF107, EIF4H, IFI6, TXNDC12, PROZ, AREG, KITLG, GGA3, DENND3, RPL15, ZFHX3, MED6,
VWA1, CDC37, DUSP9, NUP37, SLC2A4RG, DBNDD2, AOPEP, DPP7, SLIRP-OT1, INTS9, CCDC90B, RXFP3, TBCK, FRMPD1, DNAH7, GARIN3, ZNG1C, ZNF792, ATP9A, EDIL3, RNF40, ZNF804B, P2RY2, ABCB8, SFXN2,
KRT6C, NIP7, FITM2, SOAT1, PEX6, PCDHB12, TRIM9, HIKESHI, ETFDH, RECQL5, MASTL, NIPSNAP2, RGR, TSSK3, HLTF, EMC6, HOMER2, RNLS, EEF1G, H1-3, PRCD, STK33, ZFX, SEMA5B, PATL2,
AKIP1, HTRA1, TBC1D10B, PDK1, TMEM237, AMPD3, RDX, SZRD1, SLC25A19, ST13, SPHK1, CTNNBIP1, TMCO2, PDZK1IP1, FEN1, LHX3, PARP9, SETD1A, FOXS1, ICAM5, LEFTY2, CSPG4, CHMP5, MAP4K4, RAB22A,
ELF1, LRG1, ZNF470, ADTRP, ZNF418, COL11A2, MAST1, VASN, ITGB1BP1, MTCL1, MCIDAS, AVIL, WDR62, SLC7A4, OR2K2, SLAIN2, ZNF585A, MAMSTR, PHF14, ZNF524, TPCN1, TMEM191B, LDLRAD4, ZFP64, GPCPD1,
TRBV6-1, CLXN, ANKRD1, TREML1, USP38, IL12RB1, SPEF1, DOCK7, COX7B, ANKRD46, PRM3, HOXB13, STX3, ZNF395, DYNC2H1, ECI1, ZCCHC9, SLC38A10, NLGN1, ZNF559, CYSTM1, SPINK2, PLN, BEX1, DENND10,
EPM2A, STIP1, MRPL51, NCAPH, EPHB6, ABCD1, ERICH5, STAT5A, PRICKLE1, AIP, TPM1, INPP5A, ENPP4, PCED1B, SAC3D1, NDUFA1, PKD1L2, TKT, PLA2G4A, LNPEP, AEBP2, ZNF658, REV1, BNIP1, SLC2A14,
ATXN7L2, HOXB6, NLGN4Y, OR3A2, FHOD3, FYTTD1, NR5A1, PVR, PKN2, SYCP3, FCHSD2, PVALB, TRDJ2, IRAK4, THBS2, FGF14, FOXL2NB, SOX18, GSK3A, TBC1D8, PORCN, CD300H, GPX8, RRBP1, DBN1,
RPL23A, TBX15, ZNF239, STAM2, SUCO, DVL2, ZNF846, CIMAP1B, CHMP2B, EXT1, GK, PAGR1, PIGP, WDFY4, BNIP5, CRBN, GSTK1, HAPLN1, DUSP8, CUEDC2, LIPA, ZNF830, IFT81, TAB3, STMP1,
XPR1, KAZN, HPF1, IFT88, ECHDC2, CDH4, SUV39H1, NELFE, ZNF302, FAM133B, SCAMP1, DYNLT2B, MYD88, APBB2, COMMD6, SLC12A5, MEGF8, RBM17, INPP5B, IFFO2, TPBGL, ILDR2, USP6, BTF3, NINJ2,
RMC1, STMND1, BATF3, ZSWIM5, RCSD1, ZMPSTE24, TUBD1, IQANK1, SENP5, REV3L, RPL37, TIMM17B, PDIK1L, HELQ, TADA2B, PAPSS2, VRTN, MIXL1, B3GAT2, LAMB4, NDUFAF2, RAB11FIP3, SPOCD1, DDX19B, DNAL1,
TRBJ1-3, FAS, NT5E, TULP1, JUNB, MBOAT2, PPP1R26, CAVIN4, IQGAP1, MYH9, KCNA4, UQCC5, NFS1, ZWINT, VTA1, TMEM151B, ELP4, MROH6, CSNK2A1, DENR, IL7R, ZC3HC1, RBKS, SPRY2, HMGCLL1,
RPS27A, LOC102724159, TRPT1, MN1, RFC3, XIAP, AQP7, CFAP54, CEP290, LRRC9, CDH7, HS6ST1, GPRIN1, WSB1, SNX19, AP5S1, PPIP5K2, PACSIN1, CMPK1, LIN7B, C1QTNF7, DNASE1L1, CRKL, TRIM46, ANO3,
PLA2G1B, PLPPR3, HSPA13, NPHP3, ZNF221, HPCAL4, TMEM120B, HRK, ELFN2, SLC7A3, CD22, CLGN, NUBPL, HS3ST1, ZNF587B, CCDC82, OTX1, NPTXR, VRK2, CD37, C11orf97, TMPRSS13, METTL23, ZKSCAN2, BAD,
KIAA1671, HMOX2, TRMT6, SHFL, TTC9C, FLNB, ESYT2, CMTM3, PRDM10, GNA13, VPS11, HBB, UPP2, SVBP, LAMA4, YBX2, RAPGEF2, FRA10AC1, TNNI3, EIF2AK2, TMC5, EDAR, CAMK2A, PER3, PLIN1,
TIE1, EDEM2, ATP13A3, SMAD7, ZNF235, FSD1L, RNF170, CLCA2, SLC12A9, PRKRIP1, TTC3, ZNF76, TERT, ANGPT1, GABRR3, CLYBL, TMEM208, EIF2AK3, CBLL1, PRIM1, CRTAP, RIN1, HEXB, HNRNPA1, GAB1,
COL18A1, KALRN, NRIP2, EIF2D, MTNAP1, RASIP1, PRR36, DCUN1D2, SNCB, LRRC26, CETN1, YLPM1, COX6B2, KCNJ9, GRK7, DCAF1, SLC27A6, ICA1L, THOC7, APOBEC3D, KLHL5, STXBP5, GOSR1, ZBED8L, SLC46A1,
FAM135B, FABP7, PUS7, AIDA, TONSL, FAAP100, COL10A1, PITPNM2, TBC1D9B, RANBP2, AMD1, GML, TCAF2C, STING1, KRT8, RABEP1, PALD1, ALB, KIF5A, ST6GALNAC5, MAP3K6, CDC20B, ARF5, LMNTD2, OR5T1,
GABRP, MOB2, NANS, PTTG1, PPP1R3D, RBCK1, PTPRC, SLC25A45, C4orf36, MYO1F, CNTN6, DNASE1L3, RNASE13, RSL1D1, FBXL15, PNCK, CCAR1, AMN1, RTN4R, COLEC12, TMEM204, USP32, TAF1C, KCTD15, COXFA4L2,
ERGIC2, GXYLT2, GLDN, SMAD6, TOM1L1, ULK1, ARSJ, TRBV29-1, MOCOS, GHDC, CERS2, SWI5, GIMAP6, PLLP, ARHGAP40, SHISA6, MAP7, CD274, PCDH8, CPA6, RNF217, LINC03042, MUC22, NUP62CL, AFAP1,
MEGF9, CHRAC1, SLC25A5, NXF3, PDK2, CHML, RPL5, GRID1, RFC2, FAM241A, TRPV6, C15orf61, DNAH11, INTU, ZBTB8B, MFN1, SOWAHB, ASH1L, SUGT1, IPO9, CPAMD8, SLC17A9, KRT19, UBE3A, UBE4B,
SLC6A11, CDC50A, BCL7C, ORMDL1, HMGA2, ITGAV, NID1, CFAP52, SRRM2, PKP3, DIMT1, PPARG, NECAB1, VPS13A, ACOT13, CBX5, MNAT1, THBS1, MTG1, MAP3K12, ATAD3A, OPTN, LAMC1, SETD3, ZNF576,
TUBA1B, GLRX5, LINS1, CES4A, BCL9L, DHX40, CORO1A, SGPP1, ZNF431, APLP2, PGF, RBL1, RAB11FIP2, KBTBD6, UBQLN3, MYOM1, F2RL3, ARSL, FZD4, GRB14, AK2, SMG7, GRM3, SLC25A23, SELENOV,
CA14, RAB23, PFAS, PTP4A1, MICB, VRK1, MYO15A, MOBP, RIPOR2, POLR3H, TBC1D14, BRINP2, VDAC2, BHLHE41, MAPKAPK3, RMI1, RAB11FIP1, IL5, MYPOP, CD53, PLCXD1, C8orf44, SIGLEC12, GALNT11, GOLGA8M,
MTA2, TM2D2, CD83, MAD2L1, SYT8, TIMM22, C6orf163, PRP4K, SYAP1, RAB4B, ZIC1, CSNK1G3, PPP3CB, TRAJ53, GPX3, NIPA2, GPLD1, API5, BEST4, LRMDA, SLC36A3, TSC22D2, NMNAT3, CCDC57, NQO2,
SOX6, RAP2A, REEP6, CLN6, RYK, RNF208, AKAP8, MGP, ORC3, SFXN4, FANCA, GTF2A2, ALKAL2, HERC2, ZC3H18, GPANK1, PHOSPHO2, RB1CC1, BHMT, PEX19, C1orf105, PDCD10, ZBTB10, TLR10, TICAM2,
DPF1, MBD3L1, EIF2S1, EVI5L, TMEM161A, ZNF32, WFDC6, POLR1C, CCL15, PRMT5, GALNT7, GLIS2, PLOD2, ESAM, MPIG6B, ZNF148, UCP1, USP46, RFX4, SLC26A5, SLC25A46, HLA-DMB, SMCHD1, RFFL, PGGT1B,
IVNS1ABP, BKGD, C3orf70, REG1A, SSR1, CHCHD2, UGT3A1, CNIH3, PILRA, ATG5, PLEKHM3, MXI1, DNAJA1, SIRPB1, PDGFD, GEMIN4, IL36R, ZUP1, NYAP1, RHOG, PNMT, SCN3B, LACTB2, VPS53, GCK,
C4BPA, WDR53, NETO2, SRSF3, CIMIP2C, CREB3L4, ARRDC4, RHOH, PWWP2B, PM20D1, DYNLRB2, CDC5L, TNNC2, TRNAU1AP, SAMD9, MTERF3, MED15, SETX, SACK1C, SP6, ASCL1, FRMD6, ACAD8, ADK, OLFML2B,
PGBD4, CRIP2, NCBP3, IGHV1-45, WDR74, B3GALNT1, NXPH3, LSM11, SULT1B1, ARHGEF38, PIGM, RNF151, LEP, PARD6G, NPEPPS, PHB1, LBR, INVS, KCNQ1, ASB15, SLC6A4, MAP1LC3B, APOBEC3C, PRRG4, CLDN4,
STK3, TMEM192, TRBV5-4, C8orf48, ITGA2B, KLHDC7B, PDS5A, PPM1M, CCDC92, EGR2, ADSS2, AKR7A2, PRDM13, PANK3, NDUFA8, ENTR1, PPA2, MKRN1, PIP, TRMU, TRGV1, HOXB9, MINDY2, ALG5, TMEM50B,
SMC6, IP6K1, LSP1, INSYN2A, NBPF12, SCRT2, VSTM2A, NWD2, CD6, SIVA1, ABCF3, SHANK1, SELP, NPAP1, RPS27, VOPP1, LIAS, ZNF286A, DGKG, ARMC8, PRPF38A, NLRC3, ZNF121, ACTR8, OSBPL3,
SPIRE1, VEGFA, NXPH1, BOLA1, RRAS2, CAMKV, KRABD3, GNB1, C8orf76, PKD2L1, SFRP1, NHERF2, CIMIP1, RAB1A, DDX24, TOMM40L, GAA, UBR4, CENPO, APOB, C4orf51, CDH3, SLC25A16, INKA2, HCRTR2,
RGS11, NES, BUD23, CNBD1, CDK18, DYRK3, NALF1, COQ9, TIMM50, ITIH2, NPAS4, SPRYD4, TUSC2, DNAAF2, MAPKBP1, ANKRD18B, MTCL2, RBM38, PTPN12, CDKAL1, RGS19, SRSF11, TIGD3, ZNF367, WNK1,
PIKFYVE, IER5L, ERICH3, GNG4, MYF5, PBX1, PHTF1, CARD19, MUCL1, ARID3C, PMPCB, MUC3A, FAIM, SPICE1, CYP2U1, UPB1, BBS4, TBC1D15, MET, TMEM106B, DTYMK, HPCA, RIPK1, ZNF222, PNKD,
GOLT1B, PRAC2, TAF4B, LONRF2, SENP6, PRM1, FTL, CEBPB, TPD52L1, C18orf54, ANKRD63, TPSAB1, ABR, DYRK2, CCDC146, DPP8, TRDV1, CYP4X1, PSTPIP2, FBXL17, SLC25A18, ZMYM1, DPH5, MAK, VWA5B1,
LHX6, SRSF5, UBE2R2, PNKP, MTPAP, PHLDB2, TRAF3IP2, CCDC24, PTP4A3, MGST3, EZH2, SLC35F3, SMOC2, KCND1, SMARCA2, LEFTY1, ZNF772, GABARAP, HABP2, NTSR1, SLC45A3, CCHCR1, MANBA, TMEM275, AGRN,
LRP12, COX17, RBFOX3, UGGT1, ETV4, TMEM101, SLC9A2, OTUD3, PHYHIP, RRP36, USP11, IQCJ, ZCCHC7, TRAV8-4, GSDME, NIPAL2, OPALIN, CIAO1, GPATCH2, PIK3R2, ITGA7, SEC31A, RNF8, HNRNPR, RBM24,
ANAPC11, IL3, PARD6B, FAN1, GRP, M1AP, AKR1E2, FGFR1OP2, AGBL4, RAB3D, ZNG1E, ABHD17C, DRD2, SGSH, BLTP1, SPTLC1, ANXA10, WASHC4, NDUFB8, ZNF500, DIAPH3, USH1C, NUP155, ANO4, PANK2,
TMEM62, RIMS4, TOM1, NUMB, NFATC4, DLEU1, GPS2, UTP14C, TFF2, POLD1, LPP, BRAF, AMY2B, ABHD16B, RAB19, HTRA4, ZNF114, DMRT3, INSIG2, RPS6KA2, DNAJA2, PPP6R3, IL22RA2, CACTIN, TEX10,
TMEM102, PDHB, RTCA, CCDC126, KRT9, PCGF6, LRSAM1, SLC4A5, TMEM163, PALM, PRRT1, GPR39, DOC2B, MAGI2, SCN4B, ACTR1A, MPV17, SLC35E2B, MS4A15, IDS, MELTF, CA12, ZNF823, ACO2, ZBTB11,
PTPRA, RIOX2, SF3B2, ZNF98, ASB17, SMARCA5, HNF4A, MEGF11, YJU2B, BCL6B, PDE8A, LRRD1, ZFP57, SAP18, CYTH2, DNAJC11, HOXA2, ATP6V1C1, SARS2, CCR7, ISG20L2, PMM1, CDC73, BMAL2, ANKRD20A3P,
FANCL, SLC2A11, KLHL2, CIMIP6, COL4A4, DYNC2LI1, ABRAXAS1, PRXL2A, PSPH, ZNF184, HERC1, KIF3B, FAM218A, SRRM4, ZNF473, PAGE4, DCP1A, RPL27A, NAA30, ARHGEF10L, UCK2, DYNC2I2, GHRL, FOXN4, PPP1R12C,
EDRF1, INPP5J, CTIF, ATP1A2, ESRP1, IPPK, SYNJ2BP-COX16, C12orf60, PMF1, RAB40C, FDFT1, ZFAT, CUL1, KAT8, RSPH14, PMS2, ARX, CDK2AP1, ADARB1, SOAT2, KLHL35, TDP1, KRABD4, CDV3, SPTB,
BRSK1, ILRUN, HMGB1, NUP188, NDST1, TLR5, ADAP2, GJB1, KLF14, IFT57, LIN7A, GRIPAP1, FILIP1L, UBAC2, AFDN, TMCO6, PTPN23, NDUFC2-KCTD14, EXD1, GABRE, NFIC, MANF, CYB5B, ETFA, CCL25,
TMT1B, IGLC2, HOGA1, LEPROTL1, CYP11A1, SACK1A, TRIM39, CFAP65, IL2RB, TRAK2, TAB2, OPRL1, ATPAF2, CPA1, VWA2, MCM10, ZNF850, KIF20B, ABI3BP, BLVRA, LMTK2, GYG1, B3GALT4, ZNF665, SMR3B,
MDH1B, PLBD2, INPP4A, VMO1, METTL2B, TRPC7, TRIOBP, TRAV13-2, RABGAP1L, RUFY1, GUSB, NUBP2, GALNS, ALDH1A3, PRRG2, NEIL3, MAPK9, IGHV3-72, RFX2, CRACR2A, TPGS1, LIMD2, HADHB, RPRM, CAVIN3,
ARMC1, TMEM79, CDH22, CCDC174, SHC2, TMEM176A, OR52K1, EFCAB11, PFDN6, ACSM2A, MAML1, ZNF77, HOATZ, ISCA1, MRPL54, UBE2D3, GPR61, NRSN1, CAMK2G, SREK1IP1, ING5, BFSP1, BTC, RIPOR3, SPTSSB,
SEMA4D, ATP11B, SEMA4B, RHOBTB2, TIMM23B, LENEP, TSPAN33, TDRP, DBP, NOTO, GUCY1A2, MDC1, MAVS, CCNA1, FANCM, HEG1, TBX5, SRPX, OTOF, EMP1, ZNF571, PPHLN1, HK3, FGF2, KRT36,
CCDC121, ZNF835, MAZ, TFF3, ARL3, POLR2B, PDLIM5, PGAM1, GTPBP6, MARCO, BEND6, AP5Z1, LMNB1, NDUFV1, LZTS3, VIPR2, PTPRH, IFITM2, COX8A, NCOR2, ZNF593, ASPH, ALDH1A2, OS9, MT1A,
MYH11, IL20RB, GLCCI1, TRUB1, PCSK2, NOTCH2NLA, USPL1, GSX1, CRTAM, TMEM170B, SHISAL2A, NOB1, CMC1, NKX6-1, YWHAE, STIMATE, CHAF1A, MPLKIP, WDR77, PIM3, HMGCS1, ARMC10, TMEM59, TAS2R1, IL1R2,
ZNF578, OLFML2A, KCNIP4, SLC10A3, CIB2, UBE2QL1, PTPN4, TUBA1A, ZC3H11D, CEACAM20, PXMP2, GFER, MYO1H, EFTUD2, CYBRD1, ANKRD17, MEF2B, INO80, FKBP1B, ZNF337, PRPF4, MSC, ASXL2, TRUB2, AAMP,
RPL18, ITGB3BP, NUDT11, SECISBP2L, POU2F1, SPINK9, CLASRP, EPG5, USH2A, KNL1, DONSON, SERPINI1, G3BP2, CEP68, XKRX, RPL13A, IQUB, FAM110B, OPN1SW, HERC3, MELK, PDCD4, MUS81, OR5C1, FAM178B,
IGKJ3, CLIC4, CBX8, RNF146, SHISA3, ENPP3, FBXW11, TFAP2A, CA13, CD36, PPP2R2C, P4HA2, IRF6, TBPL2, OMA1, VIM, IGLL5, TLCD4-RWDD3, POU3F4, ATP6V1H, GHSR, FGF19, ADGRE3, MISO1, ZMYND12,
PIGV, INAFM1, MRPL30, C3orf36, DUSP15, SRC, LRRC57, NR1D2, CTXND2, SPSB1, HEATR5B, CCDC40, AKAP3, CENPU, POMZP3, MINDY4B, PUSL1, COQ5, SPSB2, TRBV13, METTL18, ZNF202, C1GALT1, TRBV6-6, FBXO27,
NDRG3, ALK, IGLV11-55, RASGRP2, FNDC3A, NPAS1, TM2D1, CNOT6, VARS2, AKAP19, FYRD1, MRGBP, SERTAD4, ABCG1, CHGA, DLG4, NFU1, ELK3, PARG, CYB5R2, SSNA1, IGLV1-36, ACTR5, EIF5A2, MGAT2,
OTOP2, CDKN2D, KDM1A, MAST2, CRIM1, FCMR, DDX42, DCUN1D1, TRBC2, EIF5B, TMEM64, LMX1B, DCAF4, DSTYK, ZNF568, KCNJ15, TPPP, SLC30A4, HMGB3, H1-0, TUBB6, TBC1D20, PTPDC1, PDE4B, UPK2,
DUSP3, SLC25A1, NUDT16L1, ZNF358, DNAJC13, ANXA8L1, CAPS2, CHFR, SPN, GCAT, SUPV3L1, KCNQ3, SMAGP, LARS2, STOX1, FGF21, MGARP, OXCT2, NCKAP1, CNMD, SRA1, ACTR3C, UPF2, BARD1, UBL4B,
HAS1, SUZ12, TEX30, CDC14A, SLC5A10, SDHAF4, ZNF662, RNASE11, ABITRAM, CHIC2, IRAK3, ARFGEF3, MYCBP2, SLC32A1, PRR23E, TIMM8B, HBZ, VWA3B, SHOC2, IFI35, LRRC23, TRBV7-2, HBP1, CRLF1, SPATA7,
CREB3, ZNRF2, HJV, MANEAL, PCSK6, TOB1, SLC4A2, ALOX15, MRPS23, SETD6, LRRC47, NSUN6, MT-ND2, SLC47A1, KDM5A, BRD2, PPP4R3A, SMC1B, SAFB2, PLEKHM1, TSEN54, GRN, CD40, CDON, SNAI1,
JAML, KRT78, B3GNT6, ENO3, DCAKD, BCL3, ATF7IP2, RNF11, ZNF790, SDCCAG8, SHARPIN, MRPL11, SLC44A5, GTF3C6, FAM43A, TRIM60, PBXIP1, RAD18, CHRDL1, MOB3B, HIGD2B, FGFR3, IGSF9, FRYL, LAMC3,
TTLL13, EPC2, DSC2, AVPR2, KAZALD1, PIGT, PHLDA2, KRT17, SPATA22, LIAT1, ADRM1, TMEM263, EI24, CORIN, ZNF112, GMFG, FLI1, SV2B, MAGEA11, STEAP2, DCN, CACNA1D, ASB5, SLC35F4, ZGPAT,
FBLN2, PTBP3, PDE6G, DIRAS3, ADAMTS17, PMFBP1, CFD, ZGRF1, BMP7, BTBD10, MRPL52, F2R, ADAM17, STEAP3, TMEM14B, CLPSL1, C3orf22, TLE3, KANSL2, PPM1J, SLC26A3, TTC9, CALHM6, HNRNPUL2-BSCL2, AK5,
MYL10, ESPL1, TRPV4, TRBV7-4, SERINC3, CCNL2, PI16, FBXO24, MCM9, IL23A, PCF11, SRCAP, TLK2, C6orf52, UTRN, ZNF503, FBXO11, C3orf62, DBF4, ANAPC7, PCOLCE2, RPS23, BMERB1, KIT, DENND2C,
TNK2, NMU, CLIC5, DDX52, SLC16A9, ASH2L, A2M, FBXL7, SLC17A8, OR6V1, DAAM2, CCDC3, DNAJC5, PIGK, SVOPL, ALDH2, ADCY7, CTNNAL1, ZNF34, TMEM151A, THOC6, SPDYA, TRIM32, CTDP1, ACSBG2,
LIF, ITGAE, CCKBR, KIF25, NKX1-1, DGCR2, HYDIN, PRRC2C, ACOD1, SPMAP1, DCD, ADD1, CNNM2, DPY19L2, ATG9A, VSTM2L, SH3GL1, MTMR3, MFAP2, C2CD4A, RPL36A-HNRNPH2, BSX, GLI1, PNRC1, MCM4,
ANLN, C16orf86, GPATCH1, PLK1, REN, SPMAP2L, BMP3, DRC10, SLC39A13, PAFAH1B2, EMSY, MMP24OS, PROM1, FKBP4, SLC8A3, SLC12A1, EGLN2, GUCA2A, FARP1, SLC25A37, ACTR1B, CERT1, TFR2, HOXD12, TCEA3,
TLK1, CCDC138, REEP4, HMGN5, ARHGEF12, CEACAM1, ASPHD2, ACP5, AZIN2, FSHB, GSTO2, MAN1C1, TRBV14, SLC27A3, PHTF2, GBP4, CST7, CYCS, NKAP, DDX55, EXOC4, MRPL28, NCK2, CIITA, SRSF2,
IL12A, THOC5, SPATA17, DNAJC27, TFAP2E, GBA1, XKR7, FLCN, B4GALT1, MTIF2, EMB, LAS1L, CLMN, TMEM187, STUM, PIGN, KLHL13, RNF19A, FOXD4, OLFM1, MCM5, CASK, GTF2A1, ANGPTL6, GABRA2,
DYNC1I1, KIF2B, PCLAF, NXN, SGCZ, UQCRB, HYAL3, TSC2, CFAP69, TRBV24-1, NELFB, POU2AF3, CANT1, POLR2L, IFRD2, MPHOSPH6, CNKSR3, PCYT1A, CHRNA6, ATF4, PLS1, ZNF649, IHH, BEX5, TRIM4,
ZNF865, SMARCA4, PYGM, KIF18A, INHBA, PPP3R1, ZNF92, KIFAP3, MYRIP, MMP20, ZNF852, MSRB2, RNH1, CCT3, SPTLC3, TBC1D22A, CBLN2, GTF2F2, UGP2, TRAJ26, IFT80, KCNIP3, DNAI7, TMEM216, HSPA12B,
FOXO1, NFIX, SLC6A12, EEF2KMT, FXYD2, SS18L2, C8orf82, SLC5A6, COQ2, GIT2, KANTR, MYO19, NR2E1, ZNF791, RPF1, EPHA4, DLGAP4, GNG12, IFT74, MNX1, HEPACAM, CSRNP3, COA1, AATF, RAP2B,
TRIM38, SLC14A2, POLR2J, CAMP, ZNF695, ALOX12, FNBP1, NRG1, YPEL5, SYK, AVPR1A, PDIA6, TMEM239, ELOC, MMD, C19orf38, PPP4R2, NHSL2, PDZRN3, RPS28, SCARA5, BNIP3, XPA, FOXL3, PRPF40B,
KCNJ8, ADH6, QRICH2, RAPGEF4, TRRAP, FSCN3, LLGL1, ICMT, ZNF467, DCDC2, HGF, TPO, SLC30A6, ANAPC1, RHOBTB1, ATXN3, SOWAHA, TNFRSF10D, EPHA8, OR8B12, NOD2, TRIM26, PLOD1, IGHV7-81, C20orf96,
CDO1, NRK, SLC43A1, THEM5, TMEM128, DNAI2, OXR1, HSD17B11, EVA1C, PDPK1, D2HGDH, TCEAL9, FOXI1, DTNB, C10orf53, SCOC, CIP2A, MFSD8, ZNF875, PARP12, CILP, PPP1R1A, PRSS51, CHN2, GTSF1,
CCDC27, ECD, OTUD1, ABHD17A, PLEKHH2, ZBTB9, SKOR1, UST, FUT9, RWDD3, FOXF1, PCYOX1, BCL7B, RSAD1, PSMC4, EPSTI1, IFITM3, CCL1, CCDC106, UPP1, RIBC1, ANKRD35, SCARF2, TMIGD3, TRIAP1,
NOL12, TAL1, AGPAT5, PHF10, SORT1, MYO6, GKAP1, DUSP6, TTI2, MAF1, CTSZ, ANKRD27, SHC4, POLRMT, SPATA31G1, SEPTIN9, ZYG11A, PPP3R2, PSMA4, RFXANK, GASK1B, TSSK6, C1QL2, RPL3, ST8SIA3,
PRKAR1B, SCML1, ITPRID1, VPS26B, GOLM2, ZNF469, EARS2, FAM167B, ZSCAN29, RAB3IP, ZBTB43, TSC22D3, RBM8A, SDK2, PBRM1, MAP6, SCYL2, ZNF611, DNAH14, DNAJC3, HOXC10, MICAL2, ZNF619, MGAT4B, ZNF460,
ASB3, CHI3L1, OSM, TIMM29, COL9A3, GART, XRCC2, DZIP3, URGCP, SIGLEC8, MEX3D, FNDC7, FOXD4L6, ZNF292, LRRC8D, TNFSF11, ZNF75A, TTC14, NT5C, BTNL8, STK11IP, TRBJ2-7, ABCB7, SYP, RBBP8,
ZNF20, SNU13, ROCK2, CYP11B2, RDH8, C1orf56, RPS2, CERS1, DKKL1, NTRK2, HPN, NCF4, PIGO, MAN1A1, AMPD2, HAPSTR1, DEFB118, FGF12, BRD1, GNL3, RABEPK, ST7L, AP1S1, DNAJC21, UBR1,
DEPTOR, PSMB8, FAM237A, MARK4, ERCC3, WNT10B, PPY, VPS18, CHST9, NRG4, GPHRA, LRRC14, GPR37, DPAGT1, RLN1, MOXD1, SPRED2, CFAP298-TCP10L, IQCJ-SCHIP1, ATE1, FGGY, ANKRD37, CPT1A, WASHC2C, LBX1,
RBFOX1, OR2Y1, INSYN2B, IPO5, WIPF2, FBXO8, ABCB4, IRAK1, CHST10, RNF167, NAAA, CEP104, LACTB, OR52H1, NAGPA, CLTA, PSG5, DDX23, CABLES2, GPATCH8, BNC1, ZRSR2, CYSLTR2, C1orf116, UNC80,
NOMO1, RWDD2A, USH1G, ITGB7, ZCCHC10, ENAH, BOK, ZNF436, ELK4, WRN, QPCTL, LRRC41, WWP1, TEX9, SLC25A6, BIN3, SIL1, VAMP7, CTRB1, PRAG1, SAAL1, ZNF780B, OAS2, ALDH1L2, PARM1,
MLPH, KMT5C, UNC13B, ZNF585B, NTPCR, CD58, MBL2, ATF7IP, SRSF8, DPM2, UQCC3, ADAM12, PXN, APC2, ANKRD52, GJB2, LAMP3, KIF20A, GINS2, SMIM8, CAPZB, IBA57, PSMD4, FASTKD3, MALT1,
RNF212, TSPAN19, GPATCH2L, STOM, MYSM1, MRFAP1, ASDURF, EIF3L, ZNHIT3, CAV2, ARMC2, WDR48, MPPED1, RBAK-RBAKDN, COL27A1, SP3, GRHPR, ARF6, SNX17, DTWD1, RPL27, AFTPH, CD84, FN1, GPR155,
PRDM11, ARSA, GRID2, PDIA3, CCDC186, AHCY, PI4KB, DPH6, ELMOD1, RPUSD2, FGF6, TBL3, RYR1, TSPAN14, CEP83, SELENOM, CAV3, SRPK3, BCAN, UBN1, AKAP12, CSGALNACT2, NCAPD2, EPCAM, ZCRB1,
CRH, RPS3, NETO1, PRR14, TMED5, CAMTA1, ZNF30, MAML2, TM9SF3, TOP1, TRMT2A, TRIM11, OGDHL, HEMK2, ZFAND4, SHTN1, ADAMTS19, SBSPON, CPT1C, SAMD4B, C1orf52, HOXD4, ZNF610, KNSTRN, THSD4,
FBXO25, NKD1, LOXL3, OAS3, ZNF784, LRRC45, NCBP1, SLC2A6, POLR3GL, DEF8, SPIN1, ERCC1, PABIR1, CAPNS2, CYP26C1, DENND1A, TRAV26-2, HNRNPA0, ZNF169, ANKRD33, PDP2, PHF8, MTM1, PPP1R15A, TMPPE,
SUMO2, LOXL1, DLL3, IGF1R, CD3D, SLC2A13, BAG6, SLC25A48, HMGXB3, ZNF717, NAPB, NCKAP5, ATP5ME, IGKJ4, H2AC25, BTBD3, RALGDS, HOXA10, PTTG1IP, PDIA4, KCNH5, GEMIN5, FCHO2, HPS3, SOD3,
CTLA4, P4HB, PCBD1, ANKRD26, STK35, TSNARE1, CIC, HACD1, ZNF155, ANKRD13D, ZCCHC4, NME7, MIER2, PPT1, CCDC166, TFRC, TUSC1, GPM6A, PDGFRL, RPS17, BCKDK, AASDH, GNG7, POLR1H, NCOA7,
IMMP1L, PLBD1, PRR35, PDILT, OVOL1, TMEM69, MNMIP1, LAMC2, NLRP9, OASL, VCF2, PIK3IP1, ENTREP3, FKBP5, DCBLD2, PLEKHA2, OLFM2, CCDC43, PTPN13, UNC5C, ZNF836, MGAT1, UPK1A, RRP7A, HSF4,
TBC1D13, XPC, PRR11, AIF1, CARNS1, TECTA, IDI1, AKAP10, CDC42BPA, L1TD1, CREB1, TNNT3, GOSR2, CEP152, ALG9, THNSL2, GPSM2, IRF8, CR1, WFDC10A, C2CD3, IL27, MAP7D2, PRPF19, HASPIN
